GO term: oligosaccharyltransferase complex B
Species: Drosophila melanogaster
Database: Gene Ontology annotations
Description: An oligosaccharyltransferase complex that contains STT3B as the catalytic subunit.
Identifier: GO:0160227
Synonyms: OST-B
Parent terms: is a oligosaccharyltransferase complex
Aspect: cellular component
Evidence codes: ISS sequence or structural similarity

Genes annotated directly: part of, ISS (8):
- CG33303 (uncharacterized protein)
- CG33774 (uncharacterized protein)
- Dad1 (Defender against apoptotic cell death 1)
- kud (kuduk)
- Ost48 (Oligosaccharyltransferase 48kD subunit)
- OstDelta (Oligosaccharide transferase Delta subunit)
- Ostgamma (Oligosaccharide transferase gamma subunit)
- Stt3B (Catalytic subunit 3B of the oligosaccharyltransferase complex)
